Organism: Homo sapiens
Source: Enrichr library DSigDB
Set type: genes related to a drug: targets, kinase assay hits, perturbation signatures and literature links
Resource: http://tanlab.ucdenver.edu/DSigDB/DSigDBv1.0/

Genes (37):
- PLXNA3 (plexin A3)
- TCOF1 (treacle ribosome biogenesis factor 1)
- CYP2C9 (cytochrome P450 family 2 subfamily C member 9)
- SLC17A5 (solute carrier family 17 member 5)
- UGT2B7 (UDP glucuronosyltransferase family 2 member B7)
- GYPE (glycophorin E (MNS blood group))
- APAF1 (apoptotic peptidase activating factor 1)
- ATP8A2 (ATPase phospholipid transporting 8A2)
- PPARG (peroxisome proliferator activated receptor gamma)
- CYP3A4 (cytochrome P450 family 3 subfamily A member 4)
- CYGB (cytoglobin)
- AGRP (agouti related neuropeptide)
- AKR1B1 (aldo-keto reductase family 1 member B)
- IFNA17 (interferon alpha 17)
- BBS9 (Bardet-Biedl syndrome 9)
- TNF (tumor necrosis factor)
- CDT1 (chromatin licensing and DNA replication factor 1)
- CYP2C8 (cytochrome P450 family 2 subfamily C member 8)
- IL10 (interleukin 10)
- LDHA (lactate dehydrogenase A)
- ESR1 (estrogen receptor 1)
- MT4 (metallothionein 4)
- CASP3 (caspase 3)
- CCR5 (C-C motif chemokine receptor 5)
- SRY (sex determining region Y)
- TK2 (thymidine kinase 2)
- DDR2 (discoidin domain receptor tyrosine kinase 2)
- IL6 (interleukin 6)
- HBB (hemoglobin subunit beta)
- CD4 (CD4 molecule)
- TP53 (tumor protein p53)
- TDP1 (tyrosyl-DNA phosphodiesterase 1)
- CYP2C19 (cytochrome P450 family 2 subfamily C member 19)
- CYP1A2 (cytochrome P450 family 1 subfamily A member 2)
- CD8A (CD8 subunit alpha)
- CYP2D6 (cytochrome P450 family 2 subfamily D member 6 (gene/pseudogene))
- IFNA1 (interferon alpha 1)

Gene list: zidovudine BOSS
